Ruijs-Aalfs syndrome
Xenopus laevis, Alliance of Genome Resources disease annotations

A syndrome characterized by genomic instability and susceptibility toward early onset hepatocellular carcinoma that has material basis in homozygous or compound heterozygous mutation in SPRTN on 1q42.2.

Identifier: DOID:0111264
Synonyms: progeroid features-hepatocellular carcinoma predisposition syndrome; RJALS
Parent terms: is a autosomal recessive disease; is a syndrome; is a progeria; is a hepatocellular carcinoma; is a Genomic Instability; is a Growth Disorders
Evidence codes: IEA electronic annotation

Associated genes (1):
- sprtn.S (SprT-like N-terminal domain S homeolog): implicated via orthology, IEA based on SPRTN (Hsa)
